microRNA set: GO0007094 mitotic cell cycle spindle assembly checkpoint
Species: Homo sapiens
Database: miEAA, miRWalk GO mature

microRNAs (72):
hsa-miR-19b-3p, hsa-let-7d-5p, hsa-miR-148a-3p, hsa-miR-1180-3p, hsa-miR-181a-5p, hsa-miR-1226-3p, hsa-miR-26b-3p, hsa-miR-92a-3p, hsa-miR-20a-5p, hsa-miR-128-3p, hsa-miR-135a-5p, hsa-miR-32-5p, hsa-miR-744-5p, hsa-miR-101-3p, hsa-miR-671-5p, hsa-miR-122-5p, hsa-miR-941, hsa-miR-155-5p, hsa-miR-140-3p, hsa-miR-744-3p, hsa-miR-378a-5p, hsa-miR-450a-1-3p, hsa-miR-26b-5p, hsa-miR-17-5p, hsa-miR-29c-3p,
hsa-miR-484, hsa-miR-18a-5p, hsa-miR-93-3p, hsa-miR-335-5p, hsa-miR-188-5p, hsa-miR-376a-3p, hsa-let-7e-5p, hsa-let-7b-5p, hsa-miR-375-3p, hsa-miR-196a-5p, hsa-miR-27a-3p, hsa-miR-149-5p, hsa-miR-124-3p, hsa-miR-187-3p, hsa-miR-215-5p, hsa-miR-766-3p, hsa-miR-1229-3p, hsa-miR-376a-5p, hsa-let-7c-5p, hsa-miR-24-3p, hsa-miR-877-5p, hsa-miR-196b-5p, hsa-miR-135b-5p, hsa-miR-16-5p, hsa-miR-340-5p,
hsa-miR-21-5p, hsa-miR-101-5p, hsa-miR-23b-3p, hsa-miR-30a-5p, hsa-miR-373-3p, hsa-miR-93-5p, hsa-miR-374a-5p, hsa-miR-1227-3p, hsa-miR-3144-3p, hsa-miR-193b-3p, hsa-miR-100-5p, hsa-miR-421, hsa-miR-106b-5p, hsa-miR-192-5p, hsa-miR-210-3p, hsa-miR-1-3p, hsa-miR-346, hsa-miR-34a-5p, hsa-miR-98-5p, hsa-miR-615-3p, hsa-miR-22-3p, hsa-miR-186-5p
